Organism: Mus musculus
Source: Gene Ontology annotations
Aspect: biological process
Evidence codes: IBA biological aspect of ancestor; IDA direct assay; IEA electronic annotation; IMP mutant phenotype; ISO sequence orthology

Genes annotated directly (15):
- H2-DMa (histocompatibility 2, class II, locus DMa): acts upstream of or within, IMP PMID:8598040; IMP PMID:8598041; IMP PMID:8638109; IMP PMID:9432982
- Cd74 (CD74 antigen (invariant polypeptide of major histocompatibility complex, class II antigen-associated)): acts upstream of or within, IMP PMID:7679955; IMP PMID:8598040; IMP PMID:9432982
- Cd1d1 (CD1d1 antigen): acts upstream of or within, IMP PMID:9133426
- Stk11 (serine/threonine kinase 11): acts upstream of or within, IMP PMID:21487392
- Zap70 (zeta-chain (TCR) associated protein kinase): acts upstream of or within, IMP PMID:7630421; ISO | involved in, IEA
- Nfatc3 (nuclear factor of activated T cells, cytoplasmic, calcineurin dependent 3): involved in, IMP PMID:17579027
- Ptprc (protein tyrosine phosphatase receptor type C): acts upstream of or within, IMP PMID:8666928
- Cd3g (CD3 antigen, gamma polypeptide): involved in, IBA
- Shh (sonic hedgehog signaling molecule): involved in, IMP PMID:17227833
- Cd3e (CD3 antigen, epsilon polypeptide): involved in, IBA
- Srf (serum response factor): acts upstream of or within, IMP PMID:21098124
- Skint1 (selection and upkeep of intraepithelial T cells 1): acts upstream of or within, IMP PMID:18408721; IDA PMID:21300860
- Dock2 (dedicator of cyto-kinesis 2): acts upstream of or within, IMP PMID:12871644
- Cd3d (CD3 antigen, delta polypeptide): involved in, IMP PMID:9135151; IBA
- Itpkb (inositol 1,4,5-trisphosphate 3-kinase B): acts upstream of or within, IMP PMID:15064401

GO term: positive thymic T cell selection
The process of sparing immature T cells in the thymus which react with self-MHC protein complexes with low affinity levels from apoptotic death.
Identifier: GO:0045059
Synonyms: positive thymic T lymphocyte selection; positive thymic T-cell selection; positive thymic T-lymphocyte selection
Parent terms: is a positive T cell selection; is a thymic T cell selection
